Gene set: cytoskeleton organization (GO:0007010)
Species: Caenorhabditis elegans
Database: WormEnrichr library GO Biological Process AutoRIF
Set type: genes linked to the term through PubMed papers that mention both

Genes (120):
aip-1, air-2, ajm-1, anc-1, aspm-1, atn-1, bir-1, cdk-11.1, ced-10, cmd-1, cpi-1, cyk-1, dbn-1, dlg-1, dlk-1, dnc-2, dyn-1, dys-1, ehbp-1, erm-1, exc-6, F46C5.9, fhod-1, gpr-1, hcp-1,
him-10, him-3, ifb-2, ifc-2, ifo-1, ketn-1, kin-1, klp-15, klp-16, klp-17, klp-18, klp-19, lem-2, let-23, let-413, let-502, lig-4, lin-5, lmn-1, lrp-1, map-2, mei-1, mei-2, mel-28, mlc-4,
mlc-5, mrck-1, nex-1, nmy-2, noca-1, nud-1, pak-1, par-6, pat-2, pat-3, pdi-3, pfn-1, pkc-3, plk-1, pph-6, ppk-1, ptl-1, ptrn-1, rab-10, ran-1, rho-1, rme-2, rsa-1, rsa-2, san-1,
saps-1, sas-4, sas-5, sas-6, sax-7, sbp-1, sem-5, sma-1, sma-5, spc-1, spd-1, spd-2, spd-5, stl-1, sun-1, syd-1, syd-2, syg-1, tbcb-1, tln-1, txdc-9, txl-1, unc-115, unc-116, unc-15,
unc-33, unc-44, unc-60, unc-70, unc-78, unc-82, unc-83, unc-84, unc-96, unc-98, vab-19, vit-2, vit-6, wdr-46, zen-4, zyg-1, zyg-12, zyg-8, zyg-9, zyx-1
